# regulation of mRNA stability involved in response to stress

Organism: Candida albicans SC5314
Source: Gene Ontology annotations
Aspect: biological process
Evidence codes: IEP expression pattern; IMP mutant phenotype

Any process that modulates the propensity of mRNA molecules to degradation that is part of a change in state or activity of a cell as a result of an exogenous disturbance.

Genes annotated directly (3):
- DCP2 (decapping enzyme complex catalytic subunit): acts upstream of or within, IMP PMID:38132782
- PSP2: acts upstream of or within, IMP PMID:38132782
- DHH1 (DExD/H-box ATP-dependent RNA helicase): acts upstream of or within, IEP PMID:40096135

Further genes annotated to more specific terms (1):
- NAM7 (ATP-dependent RNA helicase)

Identifier: GO:0010610
Parent terms: is a regulation of mRNA stability; part of cellular response to stress
Child terms with annotated genes: regulation of mRNA stability involved in response to oxidative stress (1)
